Organism: Danio rerio
Source: Gene Ontology annotations
Aspect: biological process
Further genes annotated only to more specific terms: 1060
Evidence codes: IEA electronic annotation

Genes annotated directly: involved in, IEA (7):
- gsg1l (gsg1 like)
- gsg1l2b (gsg1 like 2b)
- hip1 (huntingtin interacting protein 1)
- itsn1 (intersectin 1 (SH3 domain protein))
- neurl1aa (neuralized E3 ubiquitin protein ligase 1Aa)
- plk3 (polo-like kinase 3 (Drosophila))
- rptor (regulatory associated protein of MTOR, complex 1)

GO term: regulation of cell communication
Any process that modulates the frequency, rate or extent of cell communication. Cell communication is the process that mediates interactions between a cell and its surroundings. Encompasses interactions such as signaling or attachment between one cell and another cell, between a cell and an extracellular matrix, or between a cell and any other aspect of its environment.
Identifier: GO:0010646
Parent terms: is a regulation of cellular process
Regulates: regulates cell communication
Child terms with annotated genes: regulation of signal transduction (923); positive regulation of cell communication (334); negative regulation of cell communication (344); regulation of hormone secretion (22); regulation of transmission of nerve impulse (11); regulation of Wnt protein secretion (1); regulation of trans-synaptic signaling (114)
